# Astrocytoma, low grade

Organism: Homo sapiens
Source: Enrichr library DisGeNET
Set type: genes associated with a disease
Resource: https://www.disgenet.org

Genes (35):
MACC1 IL4 KIAA1549 HIF1A EPO WNT5A SLC12A9 ANGPT1 CDK4 CXCL8 ATN1 CCL2 CA9 ACTB IDH2 POTEF MGMT TP53 VEGFA CDKN1B ALOX5 BRAF CDKN1A EGFR GAPDH
PTGDS IDH1 FN1 NF1 PTPN11 SPP1 TM7SF2 CD44 CIB1 LGALS1
